# Th1-Cell Activation in Crohn's Disease

Organism: Homo sapiens
Source: Enrichr library Elsevier Pathway Collection
Set type: genes taking part in a curated pathway
Resource: http://www.transgene.ru/disease-pathways/

Genes (37):
- LAT (linker for activation of T cells)
- CD3D (CD3 delta subunit of T-cell receptor complex)
- CXCR3 (C-X-C motif chemokine receptor 3)
- CD28 (CD28 molecule)
- IL2RA (interleukin 2 receptor subunit alpha)
- ICOSLG (inducible T cell costimulator ligand)
- LCK (LCK proto-oncogene, Src family tyrosine kinase)
- IL12A (interleukin 12A)
- TRB (T cell receptor beta locus)
- RUNX3 (RUNX family transcription factor 3)
- CD4 (CD4 molecule)
- ZAP70 (zeta chain of T cell receptor associated protein kinase 70)
- IL12B (interleukin 12B)
- CCR5 (C-C motif chemokine receptor 5)
- JAK3 (Janus kinase 3)
- IFNGR1 (interferon gamma receptor 1)
- IL12RB2 (interleukin 12 receptor subunit beta 2)
- IL27 (interleukin 27)
- TYK2 (tyrosine kinase 2)
- STAT1 (signal transducer and activator of transcription 1)
- IFNG (interferon gamma)
- TBX21 (T-box transcription factor 21)
- CD3E (CD3 epsilon subunit of T-cell receptor complex)
- TNFSF15 (TNF superfamily member 15)
- IL2 (interleukin 2)
- CD80 (CD80 molecule)
- FCER1G (Fc epsilon receptor Ig)
- IL18R1 (interleukin 18 receptor 1)
- CD3G (CD3 gamma subunit of T-cell receptor complex)
- ICOS (inducible T cell costimulator)
- CD247 (CD247 molecule)
- IL18 (interleukin 18)
- IL12RB1 (interleukin 12 receptor subunit beta 1)
- TRA (T cell receptor alpha locus)
- STAT4 (signal transducer and activator of transcription 4)
- IL27RA (interleukin 27 receptor subunit alpha)
- STAT5A (signal transducer and activator of transcription 5A)
